Gene list: PMC4496795-srep12063-s2.xls-STAT1 subnetwork-Gene Symbol STAT1
Species: Homo sapiens
Database: Enrichr library Rummagene transcription factors
Study: PMC4496795
Set type: gene sets mined from supplementary tables of open-access papers
Resource: https://rummagene.com/

Genes (784):
ABAT, ABCG2, ABL1, ACACA, ACADSB, ACADVL, ACAT2, ACE, ACE2, ACHE, ACSL1, ACSL4, ACTB, ADD1, ADIPOQ, ADIPOR1, ADIPOR2, ADM, ADORA1, ADORA2A, ADRA1A, ADRA1B, ADRA1D, ADRA2A, ADRA2B,
ADRA2C, ADRB1, ADRB2, ADRB3, AGT, AGTR1, AHR, AKAP9, AKR1A1, AKR1C1, AKR1C2, AKR1C3, AKR1C4, AKT1, ALDH1A1, ALDH1A2, ALDOA, ALOX5, ALOX5AP, AMPD1, ANK2, ANKK1, ANXA1, AOC3, APLN,
APLNR, APOA5, APOB, APOC3, APOD, APOE, AR, ARG1, ARID1A, ATIC, ATP1A1, ATP1A2, ATP1A3, ATP1B1, ATP4A, ATP4B, ATP7A, BAD, BAK1, BCHE, BCL2, BCL6, BCR, BDKRB2, BDNF,
BHMT2, BLK, BRAF, BRCA1, BRCA2, C5, C5AR1, CA1, CA2, CA4, CACNA1A, CACNA1C, CACNA1G, CACNA1H, CACNA2D2, CACNG1, CALM1, CALY, CAMK2B, CARM1, CASP3, CAT, CAV1, CAV3, CBL,
CBR1, CBR3, CBS, CCK, CCL2, CCN1, CCN2, CCNB1, CCND1, CCR5, CDA, CDH1, CDK1, CDK2, CDK5, CDKN1A, CDKN1B, CDKN2A, CDKN2B, CEBPD, CENPU, CES1, CES1P1, CES2, CFTR,
CHEK1, CHRFAM7A, CHRM1, CHRM2, CHRM3, CHRM4, CHRM5, CHRNA4, CHRNA7, CHST3, CISD1, CLCN6, CLCNKA, CLCNKB, COL3A1, COLEC12, COMT, CORIN, CRBN, CREB1, CREBBP, CRKL, CRP, CSF1R, CSF3R,
CSH1, CSH2, CSHL1, CSK, CSNK2A1, CSNK2A3, CTSD, CTSK, CXCL12, CYBA, CYCS, CYSLTR1, CYSLTR2, DCK, DCLRE1B, DCN, DDR1, DDR2, DHFR, DHFR2, DHODH, DISC1, DKK3, DOK1, DPYD,
DRD1, DRD2, DRD3, DRD4, DRD5, DTNBP1, DUSP1, EEF2, EGFR, EGR1, EIF2B5, EIF2S1, EIF2S2, EIF2S3, EIF2S3B, EIF3A, EIF4A1, EIF4B, EIF4E, EIF4EBP1, EIF4G1, ELMO1, EP300, EPHX1, EPO,
EPOR, ERBB2, ERCC1, ERCC2, ERCC4, ERCC5, ERCC6, ESR1, ESR2, ESRRA, ESRRG, F2, F2R, F2RL3, F5, FAM120B, FASN, FBXW7, FCER2, FDPS, FER, FGF2, FGFR2, FGFR4, FKBP1A,
FKBP1C, FKBP5, FLT3, FMO1, FMO2, FMO3, FMR1, FOLH1, FOLH1B, FOLR1, FOLR2, FOLR3, FOS, FOXO3, G6PD, GAB1, GABRA1, GABRA2, GABRA3, GABRA4, GABRA5, GABRA6, GAL, GAPDH, GEM,
GFER, GH1, GH2, GHR, GIP, GNAI1, GNAS, GNB1, GNB3, GNGT1, GNRHR, GPER1, GPNMB, GPRC5A, GPT, GPT2, GPX1, GRAP2, GRB10, GRB2, GREB1, GRIA2, GRIK2, GRIN2A, GRIN2B,
GRIN3A, GRIP1, GRK5, GSK3B, GSR, GSTA1, GSTA2, GSTA3, GSTA5, GSTM1, GSTM3, GSTM5, GSTP1, GSTT1, GTF2A1, GTF2B, GTF2E1, GTF2F1, GTF3A, HBA1, HBA2, HBB, HBD, HCK, HDAC1,
HDAC2, HDAC3, HDAC6, HDAC8, HDAC9, HHEX, HIF1A, HLA-DQA1, HLA-DQA2, HLA-DQB1, HLA-DQB2, HLA-DRB1, HLA-DRB3, HLA-DRB4, HLA-DRB5, HMGB2, HMGCR, HMGCS1, HOXB13, HPGDS, HRAS, HRH1, HRH2, HRH4, HSD11B1,
HSD11B2, HSP90AA1, HSP90AA4P, HSP90AB1, HSP90AB3P, HSPB1, HTR1A, HTR1B, HTR1D, HTR2A, HTR2B, HTR2C, HTR3A, HTR3B, HTR4, HTR6, HTR7, IGF1, IGF1R, IGF2, IGFBP3, IKBKB, IL12B, IL17RB, IL4,
IL6, IMPDH2, INHA, INPPL1, INS, INSR, IRS1, IRS2, ISG20, ITGA2, ITGA2B, ITGB3, ITK, ITPA, JAG1, JAK2, JUN, KCNE1, KCNE2, KCNH2, KCNH6, KCNH7, KCNJ1, KCNJ2, KCNJ5,
KCNMA1, KCNN4, KCNQ1, KDR, KISS1, KISS1R, KIT, KITLG, KLF4, KLF9, KLK15, KLK6, KNG1, KRAS, KRT13, KRT7, LCK, LDLR, LEP, LIG1, LIMK2, LIPC, LIPF, LPL, LRP2,
LTC4S, LYN, MAN1B1, MAOA, MAOB, MAP2K1, MAP2K2, MAP2K4, MAP3K1, MAP3K5, MAP4K1, MAPK1, MAPK14, MAPK3, MAPK8, MAPKAPK2, MAPT, MATK, MAX, MBD3, MC2R, MCHR1, MCL1, MECP2, MED1,
MED12L, MEF2C, MGMT, MITF, MKNK1, MMP1, MMP2, MPO, MSH3, MTA3, MTERF1, MTHFD1, MTHFD2, MTHFR, MTHFS, MTOR, MTR, MTRR, MTTP, MXD1, MYH6, MYH7, MZF1, NAT1, NAT2,
NCF4, NCOA1, NCOA2, NCOR2, NDUFS2, NDUFS3, NDUFS7, NET1, NF1, NFE2L2, NFKB1, NNMT, NOS1, NOS2, NOS3, NPM1, NPPA, NQO1, NQO2, NR0B1, NR1H2, NR1H4, NR1I2, NR3C1, NR3C2,
NR4A1, NRP2, NT5E, NTRK1, NTS, NTSR2, NUSAP1, OGG1, OPRD1, OPRK1, OPRL1, OPRM1, OXTR, P2RY1, P2RY12, PABPC1, PABPC3, PAPSS1, PARK7, PARP1, PAX2, PCLAF, PCSK9, PDE1A, PDE1B,
PDE4A, PDE4B, PDE4C, PDE4D, PDE7A, PDE7B, PDE8A, PDE8B, PDGFRA, PDGFRB, PDK2, PDPK1, PDPK2P, PDZK1, PDZK1P1, PEAR1, PELP1, PGD, PGR, PHB1, PHLDA2, PIK3C2B, PIK3CA, PIK3CG, PIK3R1,
PIM1, PKD1L3, PLA2G1B, PLA2G4A, PLCB1, PLCB2, PLD1, PLD2, PLK1, PNLIP, PNOC, PNP, POLG, POLR2A, POMC, POR, PPARA, PPARD, PPARG, PPARGC1A, PPL, PPP2CA, PPP2R5D, PPP5C, PRKAA1,
PRKAA2, PRKAB1, PRKAB2, PRKAG1, PRKAG2, PRKCA, PRKCB, PRKCD, PRKCQ, PRKN, PRLH, PRLHR, PSMC4, PTEN, PTGER1, PTGER2, PTGER3, PTGER4, PTGES, PTGFR, PTGIR, PTGIS, PTGS1, PTGS2, PTK2B,
PTPA, PTPN11, PTPN6, PTPRO, RAC2, RAD23B, RAF1, RALBP1, RARA, RARB, RARG, RARRES1, RB1, RCAN1, RELA, RET, RETN, RGS2, RHEB, RNASE2, RNASE3, RPL10L, RPL11, RPL13, RPL13A,
RPL15, RPL19, RPL23, RPL23A, RPL3, RPL37, RPL8, RPS6, RPS6KB1, RRAS2, RSL24D1, RXRA, RXRB, RXRG, S100A4, SAA1, SAA2, SCD, SCN10A, SCN4B, SCN5A, SCN9A, SCNN1A, SCNN1B, SCNN1G,
SDC2, SERPINA3, SERPINE1, SERPINF1, SETD4, SFN, SFRP4, SH2B2, SH2B3, SHC1, SHMT1, SIK1, SLC10A2, SLC12A1, SLC12A2, SLC12A3, SLC12A4, SLC12A5, SLC19A1, SLC19A3, SLC1A1, SLC22A1, SLC22A16, SLC22A2, SLC22A6,
SLC22A8, SLC29A1, SLC30A8, SLC35A2, SLC46A1, SLC5A8, SLC6A2, SLC6A3, SLC6A4, SLC7A11, SLCO1A2, SLCO1B1, SLCO1B3, SLCO1B7, SLCO1C1, SLCO4A1, SLCO4C1, SMARCA4, SMARCB1, SMARCC1, SMARCC2, SMARCD1, SMARCE1, SMN1, SMN2,
SMURF1, SNAI1, SNAI2, SNCA, SNTA1, SNU13, SOAT1, SOCS1, SOCS3, SOD1, SOD2, SOS1, SP1, SPG7, SPINK4, SPRED1, SPRED2, SRC, SRD5A1, SREBF1, SREBF2, SST, STAP1, STAT1, STAT3,
STAT5A, STAT5B, STMN4, STUB1, SULT1A1, SULT1A2, SULT1A3, SULT1A4, SULT1B1, SULT1C2, SULT1C3, SULT1C4, SULT1E1, SULT2A1, SULT2B1, SULT4A1, SULT6B1, SUMO1, SYK, TBX21, TBXA2R, TBXAS1, TCL1A, TDP1, TEC,
TEP1, TERF1, TERT, TFF3, TGFB1, TH, THRA, THRB, TLR4, TNF, TNFRSF17, TNKS, TNNC1, TOP1, TOP1MT, TOP2A, TOP2B, TOR1A, TP53, TPBG, TPH1, TPMT, TPO, TRIM25, TSC1,
TSC2, TSC22D3, TUBA1A, TUBA8, TUBB, TUBB1, TUBB4B, TUBD1, TUBE1, TUBG1, TXNIP, TYMS, TYR, UBE2I, UBE2L3, UBE2L5, UCHL1, ULK3, VAV1, VCAM1, VDR, VEGFA, WDR7, WT1, XDH,
XRCC1, XRCC3, XRCC4, XRCC5, XRCC6, ZAP70, ZBTB16, ZFP36L2, ZWINT
